GO term: negative regulation of canonical NF-kappaB signal transduction
Species: Xenopus tropicalis
Database: Gene Ontology annotations
Description: Any process that stops, prevents, or reduces the frequency, rate or extent of a canonical NF-kappaB signaling cascade.
Identifier: GO:0043124
Synonyms: down regulation of I-kappaB kinase/NF-kappaB cascade; down-regulation of I-kappaB kinase/NF-kappaB cascade; downregulation of I-kappaB kinase/NF-kappaB cascade; inhibition of I-kappaB kinase/NF-kappaB cascade; negative regulation of I-kappaB kinase/NF-kappaB cascade; negative regulation of I-kappaB kinase/NF-kappaB signaling
Parent terms: is a regulation of canonical NF-kappaB signal transduction; is a negative regulation of intracellular signal transduction
Regulates: negatively regulates canonical NF-kappaB signal transduction
Aspect: biological process
Evidence codes: IBA biological aspect of ancestor; IEA electronic annotation; ISS sequence or structural similarity

Genes annotated directly (1):
- usp10 (ubiquitin specific peptidase 10): acts upstream of or within, ISS

Genes annotated directly: acts upstream of or within, IEA (5):
- nkiras1 (NFKB inhibitor interacting Ras-like 1)
- tank (TRAF family member associated NFKB activator)
- nkiras2 (NFKB inhibitor interacting Ras like 2)
- tbk1l (TANK binding kinase 1 like)
- nfkbil1 (NFKB inhibitor like 1)

Genes annotated directly: involved in, IBA (7):
- bcl3 (BCL3, transcription coactivator)
- nfkbia (NFKB inhibitor alpha)
- nfkbie (nuclear factor of kappa light polypeptide gene enhancer in B-cells inhibitor, epsilon)
- nlrc3 (NLR family, CARD domain containing 3)
- nlrx1 (NLR family member X1)
- otud7b (OTU deubiquitinase 7B)
- tnip1 (TNFAIP3 interacting protein 1)
